Organism: Homo sapiens
Source: miEAA, NPInter mature

microRNAs (3):
- hsa-miR-186-3p
- hsa-miR-31-5p
- hsa-miR-542-3p

microRNA set: RP11-678G14.2
